# cystinuria pathway

Organism: Homo sapiens
Source: Rat Genome Database Pathway Ontology annotations
Evidence codes: EXP inferred from experiment

An autosomal condition resulting from impaired epithelial transport of cystine and dibasic amino acids in the proximal renal tubule. It is further classified based on differences in the genetic basis of the disorder.

Genes annotated directly: EXP from SMPDB (34):
- AQP1 (aquaporin 1 (Colton blood group))
- AQP2 (aquaporin 2)
- AQP3 (aquaporin 3 (Gill blood group))
- ATP1A1 (ATPase Na+/K+ transporting subunit alpha 1)
- ATP1A2 (ATPase Na+/K+ transporting subunit alpha 2)
- ATP1A3 (ATPase Na+/K+ transporting subunit alpha 3)
- ATP1A4 (ATPase Na+/K+ transporting subunit alpha 4)
- ATP1B1 (ATPase Na+/K+ transporting subunit beta 1)
- ATP1B2 (ATPase Na+/K+ transporting subunit beta 2)
- ATP1B3 (ATPase Na+/K+ transporting subunit beta 3)
- ATP1B4 (ATPase Na+/K+ transporting family member beta 4)
- CLCNKA (chloride voltage-gated channel Ka)
- FXYD2 (FXYD domain containing ion transport regulator 2)
- NR3C2 (nuclear receptor subfamily 3 group C member 2)
- SCNN1A (sodium channel epithelial 1 subunit alpha)
- SCNN1B (sodium channel epithelial 1 subunit beta)
- SCNN1D (sodium channel epithelial 1 subunit delta)
- SCNN1G (sodium channel epithelial 1 subunit gamma)
- SLC12A1 (solute carrier family 12 member 1)
- SLC12A3 (solute carrier family 12 member 3)
- SLC12A6 (solute carrier family 12 member 6)
- SLC14A2 (solute carrier family 14 member 2)
- SLC1A1 (solute carrier family 1 member 1)
- SLC22A2 (solute carrier family 22 member 2)
- SLC22A6 (solute carrier family 22 member 6)
- SLC38A4 (solute carrier family 38 member 4)
- SLC3A1 (solute carrier family 3 member 1)
- SLC3A2 (solute carrier family 3 member 2)
- SLC6A20 (solute carrier family 6 member 20)
- SLC7A5 (solute carrier family 7 member 5)
- SLC7A6 (solute carrier family 7 member 6)
- SLC7A7 (solute carrier family 7 member 7)
- SLC7A8 (solute carrier family 7 member 8)
- SLC7A9 (solute carrier family 7 member 9)

Identifier: PW:0002214
Synonyms: cystinuria disease pathway
Parent terms: is a inborn error of renal tubular transport pathway
